Phenotype: Abnormal circulating aldolase concentration
Species: Homo sapiens
Database: Human Phenotype Ontology gene annotations
Description: An abnormal concentration of aldolase in the serum. Aldolase is an enzyme responsible for converting fructose 1,6-bisphosphate into the triose phosphates dihydroxyacetone phosphate and glyceraldehyde 3-phosphate.
Identifier: HP:0012400
Synonyms: Abnormal aldolase level
Parent terms: is a Abnormal circulating enzyme concentration or activity
Child terms with annotated genes: Elevated circulating aldolase concentration (9); Reduced circulating aldolase concentration (2)

Genes with this phenotype in their diseases (15):
- FKTN (fukutin): Walker-Warburg syndrome (ORPHA:899, very frequent)
- POMT1 (protein O-mannosyltransferase 1): Walker-Warburg syndrome (ORPHA:899, very frequent)
- B3GALNT2 (beta-1,3-N-acetylgalactosaminyltransferase 2): Walker-Warburg syndrome (ORPHA:899, very frequent)
- POMGNT1 (protein O-linked mannose N-acetylglucosaminyltransferase 1 (beta 1,2-)): Walker-Warburg syndrome (ORPHA:899, very frequent)
- DAG1 (dystroglycan 1): Walker-Warburg syndrome (ORPHA:899, very frequent)
- SIL1 (SIL1 nucleotide exchange factor): Marinesco-Sjögren syndrome (ORPHA:559, very frequent)
- POMGNT2 (protein O-linked mannose N-acetylglucosaminyltransferase 2 (beta 1,4-)): Walker-Warburg syndrome (ORPHA:899, very frequent)
- LARGE1 (LARGE xylosyl- and glucuronyltransferase 1): Walker-Warburg syndrome (ORPHA:899, very frequent)
- RXYLT1 (ribitol xylosyltransferase 1): Walker-Warburg syndrome (ORPHA:899, very frequent)
- CRPPA (CDP-L-ribitol pyrophosphorylase A): Walker-Warburg syndrome (ORPHA:899, very frequent)
- FKRP (fukutin related protein): Walker-Warburg syndrome (ORPHA:899, very frequent)
- POMK (protein O-mannose kinase): Walker-Warburg syndrome (ORPHA:899, very frequent)
- B4GAT1 (beta-1,4-glucuronyltransferase 1): Walker-Warburg syndrome (ORPHA:899, very frequent)
- POMT2 (protein O-mannosyltransferase 2): Walker-Warburg syndrome (ORPHA:899, very frequent)
- COL4A1 (collagen type IV alpha 1 chain): Walker-Warburg syndrome (ORPHA:899, very frequent)

Further genes annotated to more specific terms (11):
MT-CO1 DPYS TGFB1 ALDOA ALDOB LPIN1 OBSCN PFKM TANGO2 HSPG2 MT-CO3
